Organism: Canis lupus familiaris
Source: Gene Ontology annotations
Aspect: biological process
Further genes annotated only to more specific terms: 310
Evidence codes: IEA electronic annotation

Genes annotated directly (1):
- RAB17 (RAB17, member RAS oncogene family): involved in, IEA

GO term: plasma membrane bounded cell projection assembly
Formation of a prolongation or process extending and that is bounded by plasma membrane, e.g. a cilium, lamellipodium, or axon.
Identifier: GO:0120031
Parent terms: is a cell projection assembly; is a plasma membrane bounded cell projection organization
Child terms with annotated genes: substrate-dependent cell migration, cell extension (1); lamellipodium assembly (17); microvillus assembly (2); microspike assembly (1); pseudopodium assembly (1); bleb assembly (4); filopodium assembly (14); cilium assembly (272); podosome assembly (3); ruffle assembly (4)
